microRNA set: response to ionizing radiation (GO:0010212)
Species: Homo sapiens
Database: miEAA, GO Annotations indirect mature

microRNAs (591):
hsa-let-7a-2-3p, hsa-let-7b-5p, hsa-let-7c-3p, hsa-let-7c-5p, hsa-let-7d-5p, hsa-let-7g-3p, hsa-miR-100-5p, hsa-miR-101-3p, hsa-miR-101-5p, hsa-miR-103a-3p, hsa-miR-106a-5p, hsa-miR-106b-5p, hsa-miR-107, hsa-miR-10b-5p, hsa-miR-1180-3p, hsa-miR-1184, hsa-miR-1205, hsa-miR-122-5p, hsa-miR-1225-3p, hsa-miR-1226-5p, hsa-miR-1228-3p, hsa-miR-1233-3p, hsa-miR-1237-5p, hsa-miR-124-3p, hsa-miR-124-5p,
hsa-miR-1247-3p, hsa-miR-1249-5p, hsa-miR-1252-3p, hsa-miR-1255a, hsa-miR-1255b-5p, hsa-miR-125a-3p, hsa-miR-125b-5p, hsa-miR-1264, hsa-miR-1267, hsa-miR-1271-3p, hsa-miR-1273h-5p, hsa-miR-1277-5p, hsa-miR-1279, hsa-miR-128-3p, hsa-miR-1287-5p, hsa-miR-1289, hsa-miR-129-5p, hsa-miR-1290, hsa-miR-1292-3p, hsa-miR-1297, hsa-miR-1301-3p, hsa-miR-1303, hsa-miR-1304-3p, hsa-miR-1306-5p, hsa-miR-130a-3p,
hsa-miR-130a-5p, hsa-miR-130b-3p, hsa-miR-130b-5p, hsa-miR-1321, hsa-miR-1323, hsa-miR-133a-3p, hsa-miR-133a-5p, hsa-miR-133b, hsa-miR-134-5p, hsa-miR-137-3p, hsa-miR-138-5p, hsa-miR-141-5p, hsa-miR-146a-5p, hsa-miR-149-3p, hsa-miR-150-5p, hsa-miR-153-3p, hsa-miR-1538, hsa-miR-15a-5p, hsa-miR-15b-5p, hsa-miR-16-5p, hsa-miR-17-3p, hsa-miR-17-5p, hsa-miR-181a-5p, hsa-miR-181b-5p, hsa-miR-181c-5p,
hsa-miR-181d-5p, hsa-miR-1827, hsa-miR-185-3p, hsa-miR-186-3p, hsa-miR-186-5p, hsa-miR-18a-3p, hsa-miR-18a-5p, hsa-miR-18b-5p, hsa-miR-1908-5p, hsa-miR-190a-3p, hsa-miR-1910-3p, hsa-miR-1910-5p, hsa-miR-1914-3p, hsa-miR-1915-3p, hsa-miR-192-5p, hsa-miR-193b-3p, hsa-miR-193b-5p, hsa-miR-195-5p, hsa-miR-1976, hsa-miR-199a-3p, hsa-miR-19b-3p, hsa-miR-203a-3p, hsa-miR-208a-3p, hsa-miR-208a-5p, hsa-miR-208b-3p,
hsa-miR-208b-5p, hsa-miR-20a-3p, hsa-miR-20a-5p, hsa-miR-20b-5p, hsa-miR-21-5p, hsa-miR-211-3p, hsa-miR-2110, hsa-miR-2115-5p, hsa-miR-212-3p, hsa-miR-215-5p, hsa-miR-216a-3p, hsa-miR-216a-5p, hsa-miR-216b-5p, hsa-miR-218-5p, hsa-miR-219a-1-3p, hsa-miR-219b-3p, hsa-miR-219b-5p, hsa-miR-22-3p, hsa-miR-221-3p, hsa-miR-223-3p, hsa-miR-223-5p, hsa-miR-23a-3p, hsa-miR-23b-3p, hsa-miR-23c, hsa-miR-24-3p,
hsa-miR-2467-3p, hsa-miR-2467-5p, hsa-miR-25-3p, hsa-miR-26a-5p, hsa-miR-26b-5p, hsa-miR-27a-3p, hsa-miR-27b-3p, hsa-miR-297, hsa-miR-301a-3p, hsa-miR-301b-3p, hsa-miR-302b-5p, hsa-miR-302c-5p, hsa-miR-302d-5p, hsa-miR-302f, hsa-miR-3074-3p, hsa-miR-30a-5p, hsa-miR-30b-3p, hsa-miR-30b-5p, hsa-miR-30c-1-3p, hsa-miR-30c-2-3p, hsa-miR-30c-5p, hsa-miR-30d-5p, hsa-miR-30e-5p, hsa-miR-3116, hsa-miR-3118,
hsa-miR-3121-5p, hsa-miR-3122, hsa-miR-3133, hsa-miR-3135b, hsa-miR-3136-3p, hsa-miR-3136-5p, hsa-miR-3141, hsa-miR-3144-3p, hsa-miR-3151-5p, hsa-miR-3152-5p, hsa-miR-3155a, hsa-miR-3155b, hsa-miR-3157-5p, hsa-miR-3158-5p, hsa-miR-3162-3p, hsa-miR-3163, hsa-miR-3167, hsa-miR-3179, hsa-miR-3180, hsa-miR-3180-3p, hsa-miR-3184-3p, hsa-miR-3184-5p, hsa-miR-3188, hsa-miR-3191-5p, hsa-miR-3192-5p,
hsa-miR-3196, hsa-miR-3198, hsa-miR-32-3p, hsa-miR-32-5p, hsa-miR-3202, hsa-miR-320a-3p, hsa-miR-328-3p, hsa-miR-335-5p, hsa-miR-338-3p, hsa-miR-339-5p, hsa-miR-340-5p, hsa-miR-342-3p, hsa-miR-34a-5p, hsa-miR-34b-3p, hsa-miR-34c-5p, hsa-miR-3612, hsa-miR-3614-5p, hsa-miR-3616-3p, hsa-miR-3616-5p, hsa-miR-3622a-3p, hsa-miR-3622b-3p, hsa-miR-363-3p, hsa-miR-3646, hsa-miR-3652, hsa-miR-3663-5p,
hsa-miR-3665, hsa-miR-3666, hsa-miR-367-3p, hsa-miR-367-5p, hsa-miR-3672, hsa-miR-3675-5p, hsa-miR-3681-3p, hsa-miR-3689a-3p, hsa-miR-3689b-3p, hsa-miR-3689c, hsa-miR-3689d, hsa-miR-3691-3p, hsa-miR-3713, hsa-miR-3714, hsa-miR-374a-5p, hsa-miR-376c-3p, hsa-miR-377-3p, hsa-miR-377-5p, hsa-miR-378a-5p, hsa-miR-378j, hsa-miR-383-3p, hsa-miR-383-5p, hsa-miR-3913-5p, hsa-miR-3927-3p, hsa-miR-3929,
hsa-miR-3934-5p, hsa-miR-3940-5p, hsa-miR-3943, hsa-miR-410-3p, hsa-miR-412-3p, hsa-miR-421, hsa-miR-423-5p, hsa-miR-424-5p, hsa-miR-425-5p, hsa-miR-4252, hsa-miR-4253, hsa-miR-4255, hsa-miR-4257, hsa-miR-4262, hsa-miR-4264, hsa-miR-4269, hsa-miR-4270, hsa-miR-4271, hsa-miR-4279, hsa-miR-4282, hsa-miR-4284, hsa-miR-4294, hsa-miR-4295, hsa-miR-4307, hsa-miR-4309,
hsa-miR-431-5p, hsa-miR-4310, hsa-miR-432-5p, hsa-miR-4325, hsa-miR-4423-5p, hsa-miR-4426, hsa-miR-4430, hsa-miR-4432, hsa-miR-4436b-3p, hsa-miR-4438, hsa-miR-4439, hsa-miR-4441, hsa-miR-4443, hsa-miR-4446-3p, hsa-miR-4447, hsa-miR-4453, hsa-miR-4454, hsa-miR-4463, hsa-miR-4464, hsa-miR-4465, hsa-miR-4467, hsa-miR-4472, hsa-miR-4478, hsa-miR-4488, hsa-miR-4489,
hsa-miR-4492, hsa-miR-4493, hsa-miR-4498, hsa-miR-449a, hsa-miR-449b-5p, hsa-miR-4504, hsa-miR-4509, hsa-miR-450a-1-3p, hsa-miR-4513, hsa-miR-4514, hsa-miR-4524a-3p, hsa-miR-4524b-3p, hsa-miR-4530, hsa-miR-4537, hsa-miR-4538, hsa-miR-454-3p, hsa-miR-455-3p, hsa-miR-4632-3p, hsa-miR-4632-5p, hsa-miR-4633-5p, hsa-miR-4635, hsa-miR-4643, hsa-miR-4647, hsa-miR-4649-3p, hsa-miR-4652-3p,
hsa-miR-4652-5p, hsa-miR-4660, hsa-miR-4662b, hsa-miR-4667-3p, hsa-miR-4668-3p, hsa-miR-4691-3p, hsa-miR-4692, hsa-miR-4695-5p, hsa-miR-4697-5p, hsa-miR-4704-3p, hsa-miR-4706, hsa-miR-4710, hsa-miR-4714-3p, hsa-miR-4715-3p, hsa-miR-4717-3p, hsa-miR-4721, hsa-miR-4722-3p, hsa-miR-4722-5p, hsa-miR-4723-5p, hsa-miR-4725-3p, hsa-miR-4726-3p, hsa-miR-4728-5p, hsa-miR-4729, hsa-miR-4735-3p, hsa-miR-4736,
hsa-miR-4739, hsa-miR-4742-5p, hsa-miR-4743-3p, hsa-miR-4744, hsa-miR-4745-3p, hsa-miR-4747-3p, hsa-miR-4747-5p, hsa-miR-4748, hsa-miR-4749-5p, hsa-miR-4756-5p, hsa-miR-4761-3p, hsa-miR-4762-5p, hsa-miR-4767, hsa-miR-4768-3p, hsa-miR-4768-5p, hsa-miR-4772-3p, hsa-miR-4774-3p, hsa-miR-4774-5p, hsa-miR-4779, hsa-miR-4781-5p, hsa-miR-4786-3p, hsa-miR-4786-5p, hsa-miR-4794, hsa-miR-4802-3p, hsa-miR-483-3p,
hsa-miR-484, hsa-miR-485-3p, hsa-miR-485-5p, hsa-miR-486-3p, hsa-miR-487a-3p, hsa-miR-490-3p, hsa-miR-490-5p, hsa-miR-491-5p, hsa-miR-492, hsa-miR-493-5p, hsa-miR-497-5p, hsa-miR-498-5p, hsa-miR-4999-3p, hsa-miR-499a-5p, hsa-miR-5000-5p, hsa-miR-5001-5p, hsa-miR-5003-3p, hsa-miR-5003-5p, hsa-miR-5004-3p, hsa-miR-5007-3p, hsa-miR-5008-5p, hsa-miR-500a-5p, hsa-miR-500b-3p, hsa-miR-501-5p, hsa-miR-5011-5p,
hsa-miR-505-3p, hsa-miR-506-5p, hsa-miR-508-5p, hsa-miR-5093, hsa-miR-511-3p, hsa-miR-516a-3p, hsa-miR-516b-3p, hsa-miR-516b-5p, hsa-miR-5190, hsa-miR-5194, hsa-miR-5196-5p, hsa-miR-519a-3p, hsa-miR-519b-3p, hsa-miR-519c-3p, hsa-miR-519d-3p, hsa-miR-520f-5p, hsa-miR-526b-3p, hsa-miR-526b-5p, hsa-miR-532-5p, hsa-miR-539-3p, hsa-miR-541-3p, hsa-miR-543, hsa-miR-544a, hsa-miR-548at-5p, hsa-miR-548az-5p,
hsa-miR-548n, hsa-miR-548t-5p, hsa-miR-550a-3-5p, hsa-miR-550a-5p, hsa-miR-550b-2-5p, hsa-miR-552-3p, hsa-miR-552-5p, hsa-miR-5571-5p, hsa-miR-5581-3p, hsa-miR-5583-3p, hsa-miR-5584-5p, hsa-miR-5587-5p, hsa-miR-5589-3p, hsa-miR-559, hsa-miR-561-3p, hsa-miR-561-5p, hsa-miR-562, hsa-miR-567, hsa-miR-5680, hsa-miR-5690, hsa-miR-5692a, hsa-miR-5694, hsa-miR-5697, hsa-miR-5698, hsa-miR-572,
hsa-miR-573, hsa-miR-574-5p, hsa-miR-580-5p, hsa-miR-595, hsa-miR-596, hsa-miR-604, hsa-miR-6069, hsa-miR-6077, hsa-miR-6085, hsa-miR-6086, hsa-miR-6090, hsa-miR-6125, hsa-miR-6131, hsa-miR-6134, hsa-miR-615-3p, hsa-miR-625-3p, hsa-miR-636, hsa-miR-642a-3p, hsa-miR-642b-3p, hsa-miR-646, hsa-miR-6499-3p, hsa-miR-650, hsa-miR-6500-3p, hsa-miR-6501-5p, hsa-miR-6504-3p,
hsa-miR-6510-3p, hsa-miR-6511a-5p, hsa-miR-6512-3p, hsa-miR-6513-5p, hsa-miR-6516-5p, hsa-miR-652-5p, hsa-miR-654-5p, hsa-miR-655-5p, hsa-miR-657, hsa-miR-661, hsa-miR-663a, hsa-miR-664a-5p, hsa-miR-665, hsa-miR-668-5p, hsa-miR-670-3p, hsa-miR-6715b-5p, hsa-miR-6720-3p, hsa-miR-6720-5p, hsa-miR-6727-3p, hsa-miR-6728-3p, hsa-miR-6734-5p, hsa-miR-6735-5p, hsa-miR-6736-3p, hsa-miR-6738-5p, hsa-miR-6744-5p,
hsa-miR-6746-5p, hsa-miR-6747-3p, hsa-miR-6752-3p, hsa-miR-6753-5p, hsa-miR-6754-5p, hsa-miR-6758-5p, hsa-miR-6759-3p, hsa-miR-6764-5p, hsa-miR-6765-3p, hsa-miR-6769a-5p, hsa-miR-6769b-5p, hsa-miR-6771-3p, hsa-miR-6771-5p, hsa-miR-6778-3p, hsa-miR-6779-5p, hsa-miR-6780a-5p, hsa-miR-6780b-5p, hsa-miR-6783-5p, hsa-miR-6785-5p, hsa-miR-6786-3p, hsa-miR-6787-3p, hsa-miR-6787-5p, hsa-miR-6788-5p, hsa-miR-6791-3p, hsa-miR-6795-5p,
hsa-miR-6797-5p, hsa-miR-6799-5p, hsa-miR-6801-3p, hsa-miR-6807-5p, hsa-miR-6808-5p, hsa-miR-6809-3p, hsa-miR-6810-3p, hsa-miR-6813-5p, hsa-miR-6816-5p, hsa-miR-6817-3p, hsa-miR-6819-3p, hsa-miR-6825-5p, hsa-miR-6829-3p, hsa-miR-6829-5p, hsa-miR-6830-5p, hsa-miR-6831-5p, hsa-miR-6833-3p, hsa-miR-6836-3p, hsa-miR-6838-5p, hsa-miR-6839-5p, hsa-miR-6840-3p, hsa-miR-6843-3p, hsa-miR-6846-5p, hsa-miR-6848-3p, hsa-miR-6848-5p,
hsa-miR-6849-3p, hsa-miR-6851-5p, hsa-miR-6855-3p, hsa-miR-6856-3p, hsa-miR-6856-5p, hsa-miR-6857-3p, hsa-miR-6862-5p, hsa-miR-6864-3p, hsa-miR-6865-3p, hsa-miR-6866-5p, hsa-miR-6867-5p, hsa-miR-6870-5p, hsa-miR-6872-3p, hsa-miR-6873-3p, hsa-miR-6877-3p, hsa-miR-6879-5p, hsa-miR-6881-3p, hsa-miR-6883-5p, hsa-miR-6884-5p, hsa-miR-6887-5p, hsa-miR-6889-3p, hsa-miR-6890-3p, hsa-miR-6893-5p, hsa-miR-7-5p, hsa-miR-708-5p,
hsa-miR-7106-5p, hsa-miR-7110-3p, hsa-miR-7111-5p, hsa-miR-7113-5p, hsa-miR-7151-3p, hsa-miR-7155-3p, hsa-miR-7157-5p, hsa-miR-7160-5p, hsa-miR-7162-5p, hsa-miR-744-3p, hsa-miR-744-5p, hsa-miR-7515, hsa-miR-762, hsa-miR-765, hsa-miR-766-3p, hsa-miR-769-5p, hsa-miR-7703, hsa-miR-7705, hsa-miR-7843-5p, hsa-miR-7851-3p, hsa-miR-7977, hsa-miR-8066, hsa-miR-8069, hsa-miR-8070, hsa-miR-8087,
hsa-miR-873-5p, hsa-miR-874-5p, hsa-miR-876-5p, hsa-miR-877-3p, hsa-miR-877-5p, hsa-miR-887-5p, hsa-miR-924, hsa-miR-92a-2-5p, hsa-miR-92a-3p, hsa-miR-92b-3p, hsa-miR-93-5p, hsa-miR-940, hsa-miR-942-5p, hsa-miR-95-5p, hsa-miR-9500, hsa-miR-99b-3p
